acyl-CoA oxidase activity
Rattus norvegicus, Gene Ontology annotations

Catalysis of the reaction: a 2,3-saturated acyl-CoA + O2 = a (2E)-enoyl-CoA + H2O2.

Identifier: GO:0003997
Parent terms: is a oxidoreductase activity, acting on the CH-CH group of donors, oxygen as acceptor
Child terms with annotated genes: pristanoyl-CoA oxidase activity (2); very-long-chain fatty acyl-CoA oxidase activity (2); medium-chain fatty acyl-CoA oxidase activity (3); long-chain fatty acyl-CoA oxidase activity (4)
Aspect: molecular function
Evidence codes: EXP inferred from experiment; IDA direct assay; IEA electronic annotation; ISO sequence orthology; ISS sequence or structural similarity

Genes annotated directly (5):
- Acox1 (acyl-CoA oxidase 1): enables, IDA PMID:7462191; IEA; ISS; ISO
- Acox2 (acyl-CoA oxidase 2): enables, IEA
- Acox3 (acyl-CoA oxidase 3, pristanoyl): enables, EXP PMID:1400324; IEA
- Acoxl (acyl-CoA oxidase-like): enables, IEA
- Crat (carnitine O-acetyltransferase): enables, ISS; IEA; ISO

Further genes annotated to more specific terms (1):
Acaa1a
